Compound: CHETOMIN
Species: Homo sapiens
Database: Probes & Drugs

Targets (4):
- EHMT2 (euchromatic histone lysine methyltransferase 2): biochemical pActivity 6.77
- EP300 (EP300 lysine acetyltransferase): cellular pActivity 6.27
- HIF1A (hypoxia inducible factor 1 subunit alpha): cellular pActivity 6.27
- SUV39H1 (SUV39H1 histone lysine methyltransferase): biochemical pActivity 7.18
